Organism: Danio rerio
Source: Alliance of Genome Resources disease annotations
Evidence codes: IEA electronic annotation

Associated genes (2):
- lipea (lipase E, hormone sensitive type a): implicated via orthology, IEA based on LIPE (Hsa)
- lipeb (lipase E, hormone sensitive type b): implicated via orthology, IEA based on LIPE (Hsa)

Disease: familial partial lipodystrophy type 6
A familial partial lipodystrophy characterized by autosomal recessive inheritance that has material basis in mutation in the LIPE gene on chromosome 19q13.
Identifier: DOID:0070206
Synonyms: familial partial lipodystrophy associated with LIPE mutations; FPLD6; LIPE-related condition; LIPE-related familial partial lipodystrophy; LIPE-related FPLD
Parent terms: is a familial partial lipodystrophy; is a autosomal recessive disease
